Organism: Rattus norvegicus
Source: Rat Genome Database disease ontology annotations
Evidence codes: ISO sequence orthology

Genes annotated directly (1):
- Dst (dystonin): ISO from OMIM; ISO from ClinVar PMID:22522446

Disease: lethal congenital contracture syndrome 12
A lethal congenital contracture syndrome characterized by onset in utero that results in death in utero or during the perinatal period unless there is significant medical intervention, including mechanical ventilation and parenteral/ tube-feeding; however these patients also die in infancy or in the first years of life that has material basis in homozygous mutation in the dystonin gene on chromosome 6p12.
Identifier: DOID:0061268
Parent terms: is a lethal congenital contracture syndrome
